Organism: Homo sapiens
Source: Harmonizome
Disease-gene interactions from manually curated literature

## Glutathione synthetase deficiency
Genes: GSS

## Sucrase-isomaltase deficiency, congenital
Genes: SI

## Macrocephaly with Multiple Epiphyseal Dysplasia and Distinctive Facies
Genes: KIF7

## Cardiomyopathy, Familial Hypertrophic, 8
Genes: MYL3

## Cafe au lait spots, multiple
Genes: MLH1, MSH2

## DNA Repair-Deficiency Disorders
Genes: PNKP

## Mental Retardation, X-Linked 72
Genes: RAB39B

## COMBINED OXIDATIVE PHOSPHORYLATION DEFICIENCY 7
Genes: MTRFR

## Epilepsy, Nocturnal Frontal Lobe, Type 3
Genes: CHRNB2

## Osteoarthropathy, Primary Hypertrophic
Genes: HPGD

## Von Willebrand disease, platelet type
Genes: GP1BA

## Anemia, Hemolytic, Congenital
Genes: RHD, RHCE

## Hyperparathyroidism, Neonatal Severe Primary
Genes: CASR

## MUSCULAR DYSTROPHY-DYSTROGLYCANOPATHY (CONGENITAL WITH BRAIN AND EYE ANOMALIES), TYPE A, 5
Genes: FKRP

## Glycogen Storage Disease Type III
Genes: AGL

## SPONDYLOEPIPHYSEAL DYSPLASIA WITH CONGENITAL JOINT DISLOCATIONS
A spondyloepimetaphyseal dysplasia that is characterized by short stature of prenatal onset, joint dislocations (knees, hips, radial heads), club feet, and limitation of range of motion that can involve all large joints. (Human Disease Ontology, DOID_0050813)
Genes: CHST3

## Night Blindness, Congenital Stationary, Autosomal Dominant 1
Genes: RHO

## Larsen-Like Syndrome
Genes: LRSL

## LEFT VENTRICULAR NONCOMPACTION 1
Genes: DTNA

## Hematoma, Epidural, Spinal
Genes: PLAT

## Winkelman Bethge Pfeiffer syndrome
Genes: LHX3

## Multiple Sclerosis, Relapsing-Remitting
Genes: APOE

## AUTOIMMUNE DISEASE, SUSCEPTIBILITY TO, 1
Genes: AIS1, FOXD3

## Aneurysm, Intracranial Berry, 10
Genes: ANIB10

## Congenital disorder of glycosylation type 2A
Genes: MGAT2

## Deafness, Autosomal Recessive 12
Genes: CDH23, ATP2B2

## Glycogen Storage Disease of Heart, Lethal Congenital
Genes: PRKAG2

## Ciliary Motility Disorders
Genes: RPGRIP1L, INPP5E, IFT122

## DEAFNESS, AUTOSOMAL DOMINANT 27
Genes: REST

## Tumoral Calcinosis, Normophosphatemic, Familial
Genes: SAMD9


Collection: CTD Gene-Disease Associations
